O6-alkylguanine-DNA binding
Candidozyma auris, Gene Ontology annotations

Binding to an O6-alkylguanine adduct in DNA.

Identifier: GO:0032132
Parent terms: is a alkylated DNA binding
Aspect: molecular function
Evidence codes: IEA electronic annotation

Genes annotated directly (1):
- B9J08_002752: enables, IEA
